Organism: Mus musculus
Source: Mouse Genome Informatics, Mammalian Phenotype annotations of single-gene genotypes

Genes whose perturbation gives this phenotype (9):
- Acd (adrenocortical dysplasia): Acd<acd>/Acd<acd> PMID:8014601
- Anxa1 (annexin A1): Anxa1<tm1Rjf>/Anxa1<tm1Rjf> PMID:17026533
- Armc5 (armadillo repeat containing 5): Armc5<tm1Stra>/Armc5<+> PMID:28911199
- Cort (cortistatin): Cort<tm1Ldl>/Cort<tm1Ldl> PMID:21971153
- Lep (leptin): Lep<ob>/Lep<ob> PMID:21554665; Lep<ob>/Lep<ob> PMID:6393185
- Mrap (melanocortin 2 receptor accessory protein): Mrap<tm1.2Geno>/Mrap<tm1.2Geno> PMID:29879378
- Scg5 (secretogranin V): Scg5<tm1Led>/Scg5<tm1Led> PMID:10089884
- Serpina6 (serine (or cysteine) peptidase inhibitor, clade A, member 6): Serpina6<tm1Tew>/Serpina6<tm1Tew> PMID:16980625
- Star (steroidogenic acute regulatory protein): Star<tm1Klp>/Star<tm1Klp> PMID:9326645

Further genes annotated to more specific terms (12):
- Agtr2 (angiotensin II receptor, type 2)
- Cnr1 (cannabinoid receptor 1)
- Cyp11a1 (cytochrome P450, family 11, subfamily a, polypeptide 1)
- Cyp11b1 (cytochrome P450, family 11, subfamily b, polypeptide 1)
- Drd2 (dopamine receptor D2)
- Grid2 (glutamate receptor, ionotropic, delta 2)
- Mc2r (melanocortin 2 receptor)
- Nr3c1 (nuclear receptor subfamily 3, group C, member 1)
- Ntrk2 (neurotrophic tyrosine kinase, receptor, type 2)
- Sstr2 (somatostatin receptor 2)
- Tlr2 (toll-like receptor 2)
- Ucn2 (urocortin 2)

Phenotype: increased adrenocorticotropin level
increased concentration of adrenocorticotropic hormone
Identifier: MP:0005129
Synonyms: increased level of ACTH; increased level of adrenocorticotropic hormone; increased level of adrenocorticotropin; increased level of adrenotropic hormone; increased level of adrenotropin
Parent terms: is a abnormal adrenocorticotropin level; is a increased pituitary hormone level
Child terms with annotated genes: increased circulating adrenocorticotropin level (13)
